# α-Demethylnaproxen

Organism: Homo sapiens
Source: Probes & Drugs

Targets (5):
- AKR1C2 (aldo-keto reductase family 1 member C2): biochemical pActivity 4.72
- AKR1C3 (aldo-keto reductase family 1 member C3): biochemical pActivity 6.19
- LTC4S (leukotriene C4 synthase): biochemical pActivity 4.3
- PTGS1 (prostaglandin-endoperoxide synthase 1): cellular pActivity 5.39
- PTGS2 (prostaglandin-endoperoxide synthase 2): biochemical pActivity 5.85
